# Fibroblast (id:237)

Organism: Homo sapiens
Source: Enrichr library HuBMAP ASCT plus B augmented w RNAseq Coexpression
Set type: marker genes of a cell type
Resource: https://hubmapconsortium.github.io/ccf-asct-reporter/

Genes (101):
MEDAG, FAP, ISLR, AEBP1, POSTN, COL4A1, PCDH18, PAMR1, ZEB2, HSPB6, ABCA8, C1QTNF5, FRZB, SEMA5A, ELN, ACTA2, MMP2, OLFML3, COL16A1, AQP1, ANGPTL2, COL1A1, OLFML1, IGFBP5, FAM180A,
CLEC14A, MASP1, VSTM4, TIMP3, SYNPO2, FBN1, RBMS3, ADAM33, PDGFRB, RUNX1T1, CRYAB, ADAMTS5, C7, RHOJ, LAMA4, VCAM1, CXCL12, CCDC80, LDB2, SLIT3, C1R, LUM, CDH11, ITGA8, COL5A1,
DCN, ECM2, ASPN, DAAM2, LMOD1, EMILIN1, SULF1, THBS2, PDZRN3, PRRX1, ADAMTS2, FMOD, BGN, COL1A2, NID2, EDNRA, ADGRL4, COL6A3, SOD3, COL14A1, DDR2, SPARC, MYLK, PTGIS, C1S,
COL3A1, COL15A1, ABI3BP, ADAMTSL1, SGCD, MRGPRF, TEK, PODN, THY1, DPT, MGP, CD248, FNDC1, SSC5D, PDGFRA, MYOCD, NNMT, MXRA5, COL5A2, SVEP1, LAMA2, ITGA11, FIBIN, HSPB7, MFAP4,
PRELP
